Gene set: OCI-LY7
Species: Homo sapiens
Database: Harmonizome dataset COSMIC Cell Line Gene CNV Profiles
Set type: cell line
Association: gene-cell line associations by copy number variation of gene across cell lines
Measurement: copy number variation by microarray

High copy number (11):
- FAHD2CP (fumarylacetoacetate hydrolase domain containing 2C, pseudogene)
- KCNIP3 (potassium voltage-gated channel interacting protein 3)
- TRIM43 (tripartite motif containing 43)
- GPAT2 (glycerol-3-phosphate acyltransferase 2, mitochondrial)
- ANKRD36C (ankyrin repeat domain 36C)
- TRIM43B (tripartite motif containing 43B)
- FAHD2A (fumarylacetoacetate hydrolase domain containing 2A)
- LINC00379 (long independently transcribed non-coding RNA 379)
- MIR17HG (miR-17-92a-1 cluster host gene)
- MIR19B1 (microRNA 19b-1)
- GPC5 (glypican 5)

Low copy number (1):
ADAM6
